PMC6044369-oncotarget-09-29162-s002.xlsx-TableS5A MYC Target functions-Unnamed 4 MYC
Homo sapiens, Enrichr library Rummagene transcription factors

Study: PMC6044369
Set type: gene sets mined from supplementary tables of open-access papers
Resource: https://rummagene.com/

Genes (24):
- RAB3GAP2 (RAB3 GTPase activating non-catalytic protein subunit 2)
- RABGEF1 (RAB guanine nucleotide exchange factor 1)
- GOLPH3 (golgi phosphoprotein 3)
- VAPA (VAMP associated protein A)
- RAB3A (RAB3A, member RAS oncogene family)
- RAB8A (RAB8A, member RAS oncogene family)
- ARL1 (ARF like GTPase 1)
- ACHE (acetylcholinesterase (Yt blood group))
- PDPK1 (3-phosphoinositide dependent protein kinase 1)
- KPNA3 (karyopherin subunit alpha 3)
- GABARAP (GABA type A receptor-associated protein)
- RAB1A (RAB1A, member RAS oncogene family)
- CREBL2 (cAMP responsive element binding protein like 2)
- CALM2 (calmodulin 2)
- LAMP1 (lysosome associated membrane protein 1)
- TUSC2 (tumor suppressor 2, mitochondrial calcium regulator)
- AZIN1 (antizyme inhibitor 1)
- GSK3B (glycogen synthase kinase 3 beta)
- NUP54 (nucleoporin 54)
- STX7 (syntaxin 7)
- RAB11A (RAB11A, member RAS oncogene family)
- PEX3 (peroxisomal biogenesis factor 3)
- PDPK2P (3-phosphoinositide dependent protein kinase 2, pseudogene)
- ARPP19 (cAMP regulated phosphoprotein 19)
